Organism: Mus musculus
Source: CellMarker 2.0
Tissue: Corpus callosum
Condition: normal

Marker genes (2):
- Ly6g (lymphocyte antigen 6 family member G): experiment (PMID 31182869)
- Cd3e (CD3 antigen, epsilon polypeptide): reported as CD3; experiment (PMID 31182869)

Cell type: Neutrophil, Corpus callosum
Cell Ontology: CL:0000775
Papers: Central nervous system regeneration is driven by microglia necroptosis and repopulation. Nature neuroscience 2019 (PMID 31182869)
